Organism: Caenorhabditis elegans
Source: Gene Ontology annotations
Aspect: biological process
Evidence codes: IMP mutant phenotype

Genes annotated directly (1):
- ebax-1 (SWIM-type domain-containing protein): involved in, IMP PMID:33184237

GO term: positive regulation of miRNA catabolic process
Any process that activates or increases the frequency, rate or extent of miRNA catabolic process.
Identifier: GO:2000627
Synonyms: positive regulation of microRNA catabolic process
Parent terms: is a positive regulation of catabolic process; is a regulation of miRNA catabolic process; is a positive regulation of miRNA metabolic process
Regulates: positively regulates miRNA catabolic process
